# NONHSAG054573

Organism: Homo sapiens
Source: miEAA, NPInter mature

microRNAs (8):
hsa-miR-4644 hsa-miR-224-5p hsa-miR-365b-3p hsa-miR-205-5p hsa-miR-4735-5p hsa-miR-365a-3p hsa-miR-493-5p hsa-miR-27b-3p
